# p210

Organism: Homo sapiens
Source: Harmonizome dataset GeneRIF Biological Term Annotations
Set type: biological term
Association: gene-biological term associations from literature-supported statements describing functions of genes
Measurement: association by literature curation

Genes (9):
LEP ABL1 BRCA1 BCR STAT5A CCL19 JAK2 ARHGEF12 LTC4S
